# SUZ12 (part 1 of 3)

Organism: Homo sapiens
Source: Harmonizome dataset ENCODE Transcription Factor Targets
Set type: transcription factor
Association: target gene-transcription factor associations by binding of transcription factor near transcription start site of gene
Measurement: transcription factor DNA-binding by ChIP-seq

SUZ12 polycomb repressive complex 2 subunit. This zinc finger gene has been identified at the breakpoints of a recurrent chromosomal translocation reported in endometrial stromal sarcoma. Recombination of these breakpoints results in the fusion of this gene and JAZF1. The protein encoded by this gene contains a zinc finger domain in the C terminus of the coding region. [provided by RefSeq, Jul 2009] (NCBI Entrez Gene Database, 23512)

Genes (8977):
KIF7, KCTD2, PGM3, SMIM10, PPP1R3G, SYNCRIP, SCML4, HOTAIRM1, SNORD60, ARHGAP20, LOC401010, ARHGEF10L, ASB6, ZMYM3, PALS2, HCN2, AUTS2, MCM10, PIF1, NEURL1B, PDCD11, CD68, DIS3L, CNTN5, APOM,
LHFPL3, MAMDC2, OPN3, HDAC7, NDUFV2, AFMID, SLIT1, UBE2L6, TLX1NB, ZCWPW1, JAGN1, SHROOM2, YAP1, TRMT1, NEO1, NDUFC2-KCTD14, RPS14, ITGA1, PDE8B, GPR4, CCDC25, MATN4, FOXE1, RUSC1-AS1, HOXD1,
LOC100652770, PIEZO2, COL5A1, PIK3AP1, B3GALT4, PAPSS1, C1orf94, UQCRQ, PIP5K1A, MARCHF8, MUC12, KIF22, GTPBP3, SPATA13, GFM2, TGIF2-RAB5IF, EFNA2, SNHG29, NR0B1, DDX3Y, IFNGR2, KPNA4, SGPP1, CYP24A1, WDR89,
RGS9BP, GBX1, MOV10, LPL, MYO9B, LOC388942, VDAC2, NEK7, MMP9, AJAP1, CPNE7, TBC1D3, PAQR8, CD40, SESTD1, NEAT1, ADCYAP1, SMCHD1, MYT1, DNAI2, EXD2, ZNF202, JARID2, SLC27A4, MTF1,
PRDM13, LRCH2, TIMM9, CNNM2, PI4K2B, KANK2, AIRE, ST13, JPH4, POU3F4, MALT1, MAPK6, ATF7, FYTTD1, TAF6L, RSPO2, ZC3H6, COMMD6, TOX3, LIN28A, CBR3, FRG1, MAP4K4, CRYBB2P1, PKDREJ,
MIR181D, LOC100130992, KRTAP5-8, FOXF2, CCIN, DUSP16, TTC33, SAMD4B, EIPR1, CBS, LOC283922, ODR4, SP8, ZNF326, NAT10, DMTF1, WNT7B, ISOC1, SLC1A4, SLC25A43, GPR158, DRD1, RHBDD1, MIR3622B, ARF6,
GRM3, LOC643802, LRIG2, THBD, ZDHHC14, MDS2, RNF145, PTPN1, LY6H, CAP2, GSC, PUSL1, ANTXR2, SH3BGRL2, NDRG4, DEF8, STKLD1, ARHGAP22, WT1-AS, IVNS1ABP, BCS1L, ACLY, ATP5PD, IFT140, MGAT2,
SRPX, EHBP1, KLHL24, PFN2, NSUN2, ADRA1D, STT3B, NEUROD2, DAZAP1, LINC00028, KLHL15, ATP9A, AMIGO1, CUL7, IKZF2, ZNF598, PATL2, ARF5, LOC100630923, ACTG1, CDKN2AIP, ARPIN-AP3S2, ATP1B3, TRIB1, CTSB,
CCDC88C, HMG20A, TMEM121, WWC1, KIRREL3-AS3, SNORD83A, KBTBD8, PAOX, NMB, B4GALNT3, PRPSAP1, ABHD17C, EOLA2, MIGA1, PERM1, SNORD26, COX6B2, CD44, ZNF646, DNER, GPR160, IQSEC2, ARIH1, ARHGAP42, B3GNT4,
TAFA4, TNFRSF1B, TBCK, FGF11, RTN3, NBEA, CCDC171, B3GAT3, RASL12, SLC66A3, LOC100287846, LOC389332, C6orf132, TMEM145, CYGB, NINJ1, CNR1, WDPCP, URB1, MOXD1, PLEKHG7, GPALPP1, VDR, OR56B1, PTK2,
MED12L, WNK4, ANKMY1, STIMATE-MUSTN1, CFAP77, ERCC6L2-AS1, HOXB5, IGFBP3, TFEB, PCNX1, TACC1, OR2A5, KIF20A, UBP1, LVRN, CDC40, DKK1, GDF7, LY75, CPPED1, GMDS, KRTAP10-7, SLC8A3, GUCY1A1, NEUROG3,
C21orf91, FBXO5, GPR37, UBE2E2, KCNK10, WIPF1, RAP2B, RRAGD, HMBOX1, DDN, MAB21L1, CR1, ERICH6B, ZSWIM6, BCKDK, CEP76, TLCD3B, OXCT2, ANKRD18A, ADAMTS7, XPNPEP3, C12orf57, INSM2, MRPL45, LRCH3,
KIAA1671, SNAP47, PKNOX2, LOC644961, OGG1, TSC2, JAG2, ACOT11, BHLHA9, HSPA12A, SNORD116-17, NBPF1, SH2B1, B3GNT1, ZNF787, CCNA2, MTUS1, FAM201A, SGCB, PRICKLE1, B3GALNT1, WDR27, SMIM12, NLN, MIR4740,
SLC50A1, CXCL6, PUS7L, PRSS36, SNORD50B, UAP1, CALM3, GALNTL6, MAB21L2, KPNA6, SAMD14, DCAF7, DZIP1L, SHROOM4, MIR4785, CDC25A, CRPPA, LCN1, PLAAT5, ZNF473CR, MALSU1, CLDN11, BCL3, IL27RA, ABHD11,
FAM131C, NEXN, TBC1D14, STXBP6, ZNF777, SMIM19, LOC284648, NPHP4, SBK1, HSPA4L, QKI, ANKLE2, CPLX1, HCAR2, PITRM1, HS3ST3B1, NFIC, SAMD5, NUDT16, CD38, TTLL9, PKN3, MIR449C, NEFM, OR56B4,
HACD1, PANK1, RASSF2, HES7, CHST7, SNORD116-18, DAB1, LRRC38, TXNRD3, PLEKHA8, ITIH3, SP9, NR2F2, TMEM120B, PTK2B, LINC00479, NQO2, DENND6A, DCUN1D4, WDR3, NOG, CIRBP-AS1, CALCOCO2, PTGR1, CENPL,
BORCS6, MALL, PDCL3, KCNS3, EBNA1BP2, GTF3C4, IL21R, LOC155060, ZNF337, TIMM21, DAO, CC2D1A, ZSCAN12, FAM89A, RIMKLB, IKZF3, BIK, MFSD8, LOC100335030, WDR20, OSR2, PRSS8, GASK1B, SCRN3, CD302,
EDA, MYOC, PELP1, LOC100289561, ANKRD40, TYSND1, IDH1, INA, ARHGAP31, CHMP2A, PCMTD1, MSMO1, MAST4, DEPTOR, SIX5, MAOA, KCNT1, P3H2, TOE1, CHD1L, SANBR, CDKN2C, SLC25A23, POLR1C, LZIC,
TNFSF13B, MAPK14, ZBTB7B, PAPLN, LOC729080, BEND6, LAMA3, TBC1D12, SLC36A1, DAGLA, JUND, ESCO2, FOXD4L3, HDAC9, RGCC, TMEM63A, FAHD2A, MDH1, YBX1, SNORA80B, CNRIP1, NBPF15, PCCA, TUBA1A, KREMEN2,
MYRF, PELI3, PTPN12, SEMA6D, ARHGEF28, ZNF81, GRAMD2A, FGF8, NAGLU, APCDD1L, APBB1, LRATD2, TBC1D16, IAH1, CNOT10, SLC30A3, RBBP4, CYP2S1, SHC4, HTR1A, SNX6, GLB1L2, NUBP1, SLC22A15, GUCY2D,
ASAP2, PLD3, ITPRID2, ZG16, DSCAML1, CNKSR3, ENPP1, HRG, MID2, SH3KBP1, FBXL19-AS1, ZKSCAN7, CEP95, COLCA1, TTC39A, ALDH1A3, PPFIA3, MPI, SNTB2, COL5A3, SERPINA12, OBI1, RAB38, ANKHD1-EIF4EBP3, CTRL,
STX10, AXIN1, SH2D4A, GCAT, VCAN, MIR34C, CPAP, MOGAT1, WARS1, USP38, SFXN2, PSAT1, PPP3R1, LMO1, MTHFD2L, MCF2L-AS1, DISC1, RCC1, MIR185, HSD11B1L, SP7, ZNF697, FCHO2, GSDMD, ZNF521,
GRIN2C, SPECC1, SRRM1, GLE1, EPHA4, TMEM43, PRKG1, SLC35G1, PTF1A, VWA1, GRIK1, CHSY3, LRFN5, HACE1, BAG1, HTRA4, ZKSCAN2, KIAA0513, ACAA2, PRPH2, PIKFYVE, EXOC3L2, MTIF2, SNORD35B, RALGPS2,
SLITRK5, MIR4689, CYP27B1, MIR4469, ZNF630, CPT1A, GAS1, LRRC55, NSG1, CLEC4F, SHQ1, MARCHF9, PARP9, HNF4A, C22orf31, EYA4, PLEKHN1, MARCHF4, BAIAP3, APOC4-APOC2, ZNF710, GGTA1P, KLHL22, RAB6B, UGCG,
ZNF471, ALX1, TMEM26, KIF20B, UBR4, CES2, LAMP1, MOCOS, LMF2, IRGM, NDEL1, PTGIS, TFCP2, HOXB9, KLF13, PSMA3, GUK1, CRELD2, ADCY8, BRCA1, TMCC1, CEP19, CCNT1, NME3, CHPF2,
TRIM33, WASF3, IPO5, TACR2, TAGLN, TMEM70, ASCL1, MYB, BMF, RPS13, C2orf72, ADAR, LINGO3, UBAP2, CPT1C, SLBP, USPL1, MYO18A, CDK5, TMEM237, KANSL2, ZMAT3, HNRNPL, TMEM131, RNASEH2A,
UST, TXNDC2, C21orf58, FOXD3, TMEM68, ATF3, WNT10A, KCNQ4, CT47B1, TRAK2, SOD1, ELOVL7, STOML2, DHCR24, KISS1R, LRFN3, TICRR, PCK1, RTN4R, ZFP91, PSEN1, LOC284865, PDE4B, IQCC, TWF2,
TMEM158, TMEM8B, VAT1, TXLNA, MEA1, KCNK5, MTARC2, ARRB2, PCGF2, SKA3, LYAR, NMUR1, BARX1, STMN2, GOLGA4, ABHD14A-ACY1, ACTL7B, CABS1, CPNE9, PRMT2, PPP1CB, KCNA3, DMAC2, SLC30A7, ZG16B,
STEAP4, HIBADH, SPTBN1, CMTM7, RTL10, PRDX3, BRK1, UGT8, SLC25A1, LOC100130950, ZNF575, GNG5, PPP1R16B, CALU, RPS6, RBPMS2, MIR191, MIR4273, FARP2, SPATA22, NOVA1, PCBP1, CAPN7, TFR2, CCDC61,
PTGR2, MAFA, VILL, SPX, SLC35A1, ANKS6, SLC36A4, BNC1, GAL3ST4, SLC35E4, TFAP2D, ADRA2A, C1orf159, SLC4A8, STAG1, TEX26, ZNF503-AS1, SV2B, BASP1-AS1, ICA1L, ANAPC11, RBFA, FDX1, FAM227B, BLOC1S4,
CLDN4, SNX2, CERKL, ATAD1, CCDC163, KCNA1, LDB1, PP12613, MON2, NKTR, ALG3, RFX6, SRSF7, SLC16A3, RPRM, SRD5A3, RASGEF1C, ARHGAP33, MAP6D1, FABP5P3, NDUFV1, ZNF823, ERVMER34-1, LRRC14B, SYNM,
MIR1539, LOC644554, KHDC3L, MRPL3, SOX9, PSMG1, CNOT4, TAMM41, C6orf141, RPS26P11, PCNA-AS1, SNORD36C, UROD, CCDC73, TFB2M, LOC728743, CYP11A1, GRAMD1C, UNC13B, LINC02909, DGKK, STIMATE, SNF8, MICALL1, H2BC26,
CXXC4, CASC15, RUBCNL, N4BP2, HOMER2, FGD5, DPY19L2P4, SLC25A39, TOR4A, B4GALT5, PDK4, SORL1, SNHG1, WLS, CCND1, ZNF529, ZNF256, DUSP14, IRX5, LINC00160, SLX4IP, GPI, UGT3A2, ERCC1, NKX2-6,
ENAH, CFD, RNF135, NKX6-3, HOXB13, RPL22L1, CPLX2, FBXO6, EPB41L4A, PRRT3, CHST15, HRC, SETD5, PDE10A, CHL1, MIR4470, LOC100126784, GTPBP8, RTL8A, PDLIM3, POLE4, SLF1, MIR3190, KDM1A, ANKRD29,
CHP1, KIRREL2, CACNA2D1, CRHBP, PIK3CD, FRG2C, KAT8, TLCD5, RPL26, BATF3, IFNK, NKPD1, DEUP1, FAM3B, RAD52, FGD3, TIGD3, ANKRD34B, PRDX5, ACTN1, RTKN2, KIF24, DRC5, FOXD4L1, ARL2,
NOL12, SKAP2, MTA2, CITED1, RBM39, ULBP3, RUNX1T1, MIR4534, ZNF275, SNORD115-43, ARHGAP29, MAG, PLEKHO1, ZNF84, MIR4253, PRM2, GTF3C5, CD7, UBALD1, TPCN2, TMEM263, GPRIN1, KCNA5, UBB, KRTAP24-1,
ATP8A1, HIBCH, SMAD7, ZSCAN10, ZNF627, SHANK1, EPHB6, INPP4A, GPR161, PRSS30P, TRIM65, TOX2, MIR933, ZNF155, FMNL3, WSB1, MIR1915HG, EEF1G, EPHB1, GJB2, EIF4G2, LIG3, FOXI2, TLE4, ZFP69,
ZDHHC2, ALKAL2, NOM1, LOC643770, MIR9-2HG, LNX2, KBTBD3, TMEM209, SFTPA2, WDR45, TFAP2E, DNMT1, PDE3B, EPHX3, EBF4, PTPN13, SLC16A11, SGCE, DMXL2, DHODH, TRERF1, FAM151B, UCP1, ITGB3BP, TMEM198B,
TIGD4, ALKBH2, RCL1, GLRA1, HDGF, LYST, CSNK1G2, MKNK1, DYRK1A, POPDC1, PNOC, NDUFC1, FRMD4A, RAB5A, EML3, ZNF567, NCR3LG1, SFXN3, SPINDOC, FUT2, NAV1, EPO, FLCN, TMEM256-PLSCR3, KLHL27,
VRK1, PRAME, MAP3K5, SIGIRR, DKC1, KLHL7, MIR3621, CPNE8, OXCT1, SERBP1, ARSA, PAX5, ZC3H12A, CAHM, TMTC4, CNOT8, SNORD42B, RMP64, ARV1, HOXA11, CITED2, SREK1, CSKMT, TBX6, AFG3L2,
MIR3650, KRT23, VSIG2, AVEN, NSUN6, MIR124-2, ZFYVE16, TMEM40, PDP1, C10orf95, ADAMTSL3, ANO1, KLK14, ID1, MTFP1, POGK, AK3, MEIS3, GOLM1, FZD6, LOC100506368, PARP6, LHX1, MED26, EEF1AKMT2,
CYBA, HS3ST6, PTPN3, COL4A2, C8orf82, ONECUT1, LARP6, SAC3D1, KANK1, MT1H, LRP11, PUS7, TBXT, MAFB, OR52W1, SEPTIN4, CACNA1G, CYSRT1, NIN, CADPS, LOC645166, ULK3, EARS2, USP5, KLF5,
SYT6, FBXL9P, GPR63, MIR7-3, HOXD9, TTF2, NTF3, SPNS2, ARHGEF26, EPHB4, CRABP2, ALG1, MIR4734, NIPAL1, FH, COMMD10, SGSM3, NFKBIA, SNTG2, DPYD, EIF3D, ADAM11, EXOC3L4, SPON1, BICD1,
ZNF304, SHH, MPHOSPH6, WT1, TACC3, FAM53A, CLCN2, AFAP1L1, FUS, HEXIM1, KAZN, LOC728730, CAND1, SLC38A1, NPR1, OTX2-AS1, NUS1, ANKRD42, CAPRIN1, HPSE, COL6A4P1, BORCS8, SOS2, OFD1, SNTG1,
LRRC27, UBE2D4, CEP112, FAM110A, CNMD, ACTR10, CDCA5, DSCAM, FGR, KIAA1755, KCNMB4, ATOH7, GADL1, DDHD1, LEPROT, SLC24A2, NAAA, DLL3, DTX1, RBMY2FP, OPHN1, MIOS, B4GALT1, RIPK2, KIF2A,
U2AF1L4, LOC100270746, CCDC170, MIR3660, ATF5, FAM13A, LRP6, PLOD1, SMAGP, FOXJ3, PXDC1, ELAVL2, ZFPL1, OLFML2B, GNPDA1, ADM5, MAGEE1, TSPOAP1, ZNF34, NOL8, ZNF382, TXNDC11, NTN4, MIR124-3, ZNF850,
UGDH, THUMPD2, SIRT4, OCLN, RALYL, INO80B, H2AC25, EXOSC4, CACTIN-AS1, PLPPR5, RCOR1, OCIAD1, CHPF, CEBPZ, ANXA4, FSCN2, UNC5A, PARM1, CDHR2, SLC2A1, ALK, SSTR1, CCDC97, ISYNA1, MTCL3,
CASKIN1, LCOR, SLC2A13, TNFRSF9, LRP2, ZFYVE21, DONSON, PADI2, GALNT12, LOC100132891, NHS, TOMM20, CDH10, ZNF542P, VTN, TTC14, SMIM7, CETN1, CWH43, C6orf120, CSGALNACT2, MST1P2, GLDC, FANCG, MOB3A,
SNTA1, FOXC2, CBFB, PRSS23, LHCGR, TPPP3, ENTPD7, ATG10, RBX1, CLTCL1, GLIPR2, NPTX2, MYO15B, GRM8, PLAC9, MIR4686, UCKL1, TOR3A, BCL11A, MIR376A1, CDO1, MVD, USP4, BRWD1-AS1, CBX8,
AHCYL2, KCNIP4, PRDM12, PALM, LOC643923, ZNF800, PTCHD4, SNAPC4, LOC285484, COL13A1, IL17D, DNAJC16, ZNF813, LBX1, NME4, PTPDC1, MICAL3, TLCD3A, PKD1, BCL7A, AGPS, ZNF687, SLC32A1, INPP4B, CECR2,
ARHGAP6, ABCG2, ZNF432, LRATD1, LRCH4, KIAA1958, SHISA7, LMBRD2, PSENEN, ARL2-SNX15, CLVS2, VSIG10L, ZCCHC18, FNIP2, ACAN, CIAO2B, UPK3A, BLOC1S5, DELE1, SLC26A8, LIN9, CABP7, KRTDAP, NOP14, RNF144B,
RAB9B, NXPH4, SNX9, WWTR1-AS1, BNIP3L, MRPS24, TRPC1, HOXD13, LINC00472, HOXA11-AS, ZNF22, SSC5D, NDUFB6, DMXL1, EXTL2, VWCE, GPHN, OLIG1, ADPRH, TMED1, CADM3, PLK1, PXMP2, SNHG5, GDF1,
PLPP4, PRSS1, NEIL3, FLJ44511, FSTL1, UBE2M, ATP2A2, CSRNP1, LAG3, ZFHX2, SERHL2, SMIM15, MIR34B, LDLR, MRPL19, FXYD6, CUX1, TSPAN13, C1orf56, MYOG, RAB20, HSPA6, RAB23, NCOA6, RNF144A,
CHST11, TRIP12, PDE3A, PKN1, PDZRN4, FGFBP3, TGFA, CYP7B1, PDZD8, MIR2278, KLHL30, TMEFF2, TMEM147, SHISAL2A, LGMN, CHST5, ETS2, IRAK4, LGI2, CELF4, GLIS1, SUSD4, WDR25, DCAF17, PUS1,
GATA4, ELL, CIB2, CFTR, SLC39A1, DDI2, TWIST1, MIEF2, DYNLT2B, MAP7, TRIM24, COL1A1, STK11, PSMA5, RBM45, THAP12, RSU1, GINM1, WNK2, LOC728175, CNPPD1, TRAF3, KRTAP10-12, PLOD2, FTO,
MTFMT, ARL5C, NPB, HOOK3, FOS, TEN1-CDK3, PGAM1, ISY1, HGSNAT, SNX29P2, PCOLCE, FAM78A, SOCS3, SPTAN1, COL21A1, INTS13, TLL2, SOWAHA, FAM20A, PGP, AGO4, FNIP1, ABHD14A, ARFGEF3, ANKRD13D,
P4HB, TTC17, GARNL3, MIRLET7E, ALKBH6, CDC25C, NAB2, DCP1B, TIMELESS, MIR1181, STEAP2, CYP20A1, MIR4423, RBFOX2, UCHL5, PSMD9, CRIPT, WDR82, CRLF1, LOC100506207, SLC43A2, PEAK1, RASIP1, PHACTR4, SLC25A45,
PKIA, SYT16, CTDP1, PTHLH, RRP1, HBM, LLGL1, ATP8A2, SLC30A2, TNPO3, RIC3, AKAP9, NMT2, GFUS, IYD, MIR19B1, AVPR1A, MIR204, NUTM1, GATM, CLDND2, OR6A2, WNT9B, SSUH2, SHKBP1,
NKIRAS1, FGF19, ECEL1P2, IRF5, RABGAP1, IRS2, FREM1, PAWR, TMEM126A, DEK, TCEAL5, DCHS2, GABRG1, FAM78B, ARRB1, PRSS42P, STRN, MIR149, SCO2, PACS1, DISP1, GPD1L, TSPAN4, TMEM243, FERMT2,
SYT5, ZKSCAN8, RNF6, FRMPD1, FAHD1, E2F5, PRKAR1B, CRYL1, PPP1R13B, ARHGEF4, SMIM20, ZEB1-AS1, ABCB6, OIP5, PHF23, KRT28, ANO8, NXF1, KCNJ12, NLGN3, NOS1, ZNF480, EVA1C, FAM117B, ABHD18,
WDR31, HYMAI, UQCC2, FZD7, HAAO, ACTB, ZSCAN1, CENPM, SNORA14B, IRX4, ARHGEF37, CTCF, BPI, SRSF9, ARVCF, AK8, GHRH, NFATC2IP, DYNC2I2, SLC46A1, CGB7, RPS27L, CYSTM1, NLE1, ADAMTSL2,
ATP6V0C, NDN, RAB19, EFNA4, PTPRO, RPN2, HTR5A, MT3, NOCT, PSMD6, DSG2, SRRT, BCL2L13, SPACA9, MCM2, RALB, PLA2R1, LOC100288974, BAD, RICTOR, NFE2, GHR, ARMCX1, SLC7A5P2, MECOM,
ITGA6, FARP1, OR2AG1, DRC12, SPRED2, PPP1R26, CPSF3, DNAJC10, CLMN, EIF5A, PAIP1, TMEM268, PTPN18, RBM27, MIR3939, AASDHPPT, GLS2, MTMR7, LINC00111, PCDH7, POLA2, NRN1, FAM161A, HS3ST4, ANKRD52,
LAMP5, LSM3, LOC100128239, BLOC1S3, NPR3, CCDC24, SLC12A2, AMER1, IFNAR2, SLC39A8, SLC35A3, FOXF1, NRG1, FOXG1, DACT2, SNORA65, COL4A3, PTGER4, SYT10, EXPH5, LOC100506746, UNC93B1, VPS54, SLC2A12, FRMD3,
RDH14, POM121, WSB2, NDC1, SART1, FN3K, FOXO4, ENO2, KDELR2, STON2, NFATC2, SOBP, PDZD7, SEZ6, SYN2, MPZL1, WHAMM, ZNF365, PHKA2, LINC03042, GDAP2, RIC1, LINC02914, ZFP36, AMIGO2,
SNAP29, TCF7L2, UBAP2L, DDX39B, SLC1A2, PGGHG, SLC30A6, GNAQ, CHDH, C9orf43, KDM2A, SLC26A10P, GNG3, SMURF1, NME1, SLC34A2, SBSN, UFSP2, EFEMP2, FANCA, BAGE5, SLC33A1, GSTM3, ANKRD9, CYRIB,
NGLY1, DPY19L1, OTOP1, MCM3AP, USP9X, RALGAPB, HHIP, THNSL1, NECTIN3-AS1, NUP85, TRMO, ZNF581, MARCHF1, ALYREF, RPP25L, HEG1, DMAC2L, VSX1, PENK, ST6GAL2, H1-0, LGR4, FANCL, ALCAM, RNF34,
LINC00612, ANKRD49, MTHFS, ADD2, ZNF77, LINC01558, ZNF512, ABHD12B, SPEG, CEP63, LOC728323, PFKL, KISS1, ITSN2, HK3, POU3F3, DDIT4, AKR7A2, ATE1, DNAJC28, BAIAP2, PAX6-AS1, GPR137, ATL3, KIAA1549,
ITM2B, RSF1, EPHB2, TMEM101, H3C2, MAL2, EPCIP, SETD7, REPIN1, SNAI3, HSF4, WAC, LIN54, ZBTB18, SIM2, SLC19A2, EMP2, TARS1, VPS26A, FRMPD2, KITLG, ZNF354B, ADAMTS16, ESS2, LOC100190940,
CARMIL1, BMP8B, NSUN7, HIPK1, MYPOP, F2RL1, CAMKMT, OR13G1, SPEN, PURA, CD72, CARM1, MIR4323, PRIMA1, FAM50B, GLYCAM1, RYBP, RNMT, GLUD1, PSTPIP2, HSPA8, CCDC42, SUV39H2, RAB40B, ZBTB33,
CYREN, FNBP1L, AAGAB, FEZF2, DNM1, SMC5, FOXB1, RO60, KDM7A, CXCL12, ST3GAL3, LOC339807, LOC729911, MDK, PPP6R2, CBX7, TRIM4, BLOC1S5-TXNDC5, MIR4764, CAPNS1, IFI30, C1RL, SNX16, AP2A2, GABBR2,
ACP7, TM7SF3, MLLT11, LSS, BMERB1, CHST9, NUDT4, RCC1L, CYP4V2, RBM19, HINT1, SCGB3A1, SLC25A19, ZNF554, TRH, EPRS1, HSPB6, PLA2G7, LGALSL, PHF21A, LRRC8C, CASP6, OSER1, MIR10A, DCAF4L1,
GRID2, ACHE, NPM2, PSEN2, ZNF614, CA11, VASH1, ATAD3A, TMEM179, ENTPD4, INPP5E, SLC38A2, OSGIN2, CLIP4, ABRACL, PRMT7, RPS6KA3, TMEM98, RTL4, DDX56, EPB41, SPMAP1, SAMD10, C8orf44-SGK3, ARL8A,
LOC344967, NFATC3, ZIC1, CBLL1, TAX1BP1, NOP2, PHF21B, PPIE, DOK1, PHF1, SYT17, RHCG, FN3KRP, SPAST, ASF1A, STXBP5L, DTL, DDIT3, NPY, SLC6A12, SCML1, ENTREP2, B3GNT8, TRMT5, RAB42,
BEAN1, BBS10, ENDOV, PRG3, NPBWR1, SNU13, USP53, DNAAF9, SPTLC2, SSPN, CDKN1C, IMP3, CTBP1, RPL23A, MGC16275, TCF3, RRP8, LOC729966, TIGD2, ALX4, SH2B3, NPAS3, MAP3K3, ARL6IP6, CHCHD4,
CATSPER4, NHERF2, MRPL27, ICAM5, IER2, SSH1, APEX2, USP27X, PWP2, LOC143666, IFRD2, SLC35F1, TMEM123, ACP2, UTF1, PDCD10, PDXDC1, CSNK1G1, CRTC3, SLC46A2, GTF3A, MEST, MTARC1, PICALM, CCDC59,
EBF1, HOXA3, CATSPERG, MIR1225, DEPDC1B, INTS9, KREMEN1, EREG, JAKMIP1, PRKAA2, KPNA3, TBCB, ZFR, SFRP2, TMEM255B, SARM1, AGAP3, ZFX, GPR20, MIR4733, DPYSL3, FAM120A, C9orf50, TOP3B, ARHGEF1,
CHEK2P2, MRPL45P2, CHCHD3, C1QTNF2, M6PR, NAB1, TMEM170B, ZDHHC12, ZIC3, SLC3A2, COQ10B, LINC00526, CHCHD6, NCS1, OSBPL3, FAM222B, PTER, ATPAF2, ERAP1, TAMALIN, CECR3, MOGAT3, MRPS34, NACA, CARD10,
THOC2, STAR, WNT10B, RWDD4, ABR, U2AF1, HDHD5-AS1, MIR99B, MRTO4, GAB4, CEBPA, RBM7, MIR1258, LOC100130238, CCDC126, NAMPT, ZNF783, CHRM2, MTRES1, PSRC1, RING1, ZSCAN9, WWC2, AGO3, SIGLEC5,
NUDC, TNNC1, SLC39A2, WDTC1, C2CD2, SACK1B, SLC5A8, SIVA1, SYBU, ZNF853, NPY1R, POFUT4, GCH1, EFNA3, TPBG, KHDRBS1, GRIN2D, ZNF22-AS1, PLXDC1, ZNF652, ZNF700, PIGX, PABIR2, EXD3, LTK,
MIR141, FAM168A, KLK4, LKAAEAR1, EEF1A1, PGF, PRDX4, MICAL1, CXCL16, FRG1BP, UBAC2-AS1, ZNF670, ASIC1, LRRC75A, SNX1, SELENOF, C2CD2L, GOLGA2, RFPL2, EPOP, ZNF277, LMF1, TP53I11, ARL15, CDKN2A,
PLCB4, POU2F3, ACOT12, HDGFL3, NEGR1, MIR4741, LITAF, PSMA1, TP73, SIGLEC7, LTN1, WSCD1, PRMT8, LMBR1L, ZNF335, WRAP73, OTUD4, EFR3A, KIAA0319, NFIA, ENG, LINC00487, MTR, PRDM14, RAB11FIP4,
STRBP, NUDCD2, MT1B, RBBP8, ZNF704, UHRF2, GALR3, ADI1, CARNMT1, TMEM167B, HOXC5, EPS8, LOC392232, CHKA, CLMP, LOC113230, FGF20, LRP12, CADM2, GJC1, ACYP1, SAMD11, CA10, NRIP3, NXPH2,
CYTH1, TP53INP2, RAB6C, MIR487B, IL1RAPL2, PABPC4, SUGT1, CAPN3, SMG7-AS1, IFT25, UCN, MGAT5B, PREP, MIR1231, TIPARP-AS1, MPV17L, FAM9A, ERGIC1, SLC25A25, NRADDP, MCOLN3, ZFHX4, PRRX1, PIM3, RASA4CP,
SLC7A6OS, AIFM3, GPNMB, BGN, SULF2, HARS2, ZNF565, POU4F1, ALG12, SETD1A, ZC3HAV1, SLC44A1, TBX2, PDCD6, OLIG3, BTN1A1, MIR4304, PRSS12, ATOH1, NAA15, EGR3, ANKRD18DP, PRODH, SGK3, SCTR,
ZNF395, RPL15, CDK5R2, DIS3, APOO, ACTL7A, POC5, CMBL, GIPC2, STT3A, NCALD, RCC2, MIR3912, TRIT1, IFT74, MCIDAS, LOC100505666, ROBO1, AGL, IRF4, PIK3IP1, MERTK, MCCC1, LINC00114, UBL4B,
SKOR1, ADCY3, UBE2J1, IGFBP6, DNLZ, MARK1, KL, FAM124A, FECH, WFDC5, CAMK2N1, NFIX, MIR378D2, LZTS2, MIR3678, PTGES3, PAQR5, ARMC10, RAB33A, RPL36AL, VSTM2A, DTWD1, ATP2A3, UTP4, RBP4,
MIR181C, PTTG2, CCDC160, SACK1C, GAD1, MANBA, IRX2, EDNRA, PARK7, HSPB1, INPPL1, BID, PDLIM4, LRRN4, ZNF770, TGS1, FAM76B, PDS5B, SOCS7, GJD2, LRIG3, PLIN2, FHIP2B, GNAS, NOP53,
MIR4787, MMP17, PGR, TRIM6, RPL10A, REM2, LOC100507373, EMX2OS, LRRC45, TRIM13, IRAK3, RNF125, PLXNC1, AGTPBP1, WDFY3, SOCS2, LTBP1, C19orf47, ERMARD, RNF213, GFER, LNPEP, ANTKMT, SUCLG1, CAPRIN2,
HOATZ, ARHGEF17, HAP1, LSAMP, FOXL1, LORICRIN, PNRC2, LOC339874, FNTA, NOL9, BLK, C4orf46, PFKP, GRK5, GMNC, BPHL, VDAC3, GPM6A, SEC24A, DLEU7, GUCY1B1, ZNF263, PSPH, DNAJC14, POLE,
MCM6, ELK3, ADAP1, CRAMP1, CHST8, DIO3, SPAG9, CIAPIN1, FLRT2, LOC100131655, TAS2R38, WFDC2, COL23A1, TRUB2, TMEM51-AS1, CARMIL3, PAX6, BBS9, CIRBP, TCEANC, CCDC140, KCNK15, LOC158435, ARNT2, PHOSPHO2,
TRPC3, PLS1, KLHL17, SF3A2, RAB14, MIR614, KIT, COL15A1, GPATCH4, ARHGEF11, NPY5R, RGS11, LRP1B, BCAT1, MTNR1A, INSIG2, TGFBR2, MAPKAPK5-AS1, ADAMTS15, MIR409, GLG1, TRPT1, SLC25A10, CHST10, MYO1E,
NEURL2, SGPL1, PLAU, G3BP1, NKIRAS2, MVB12B, HAUS6, TMEM59L, ARL5B, PIK3R3, WDR97, DMRTA2, CACHD1, GALNT17, PIGP, ERBB3, NIM1K, FAM162B, CABIN1, KLC3, SYCE2, KRTAP22-1, BHMT, AURKC, LETM1,
KIF9, ACTL9, FAN1, TP53, ZDBF2, NUP210, TMED3, AEBP2, NAIF1, ELAVL3, CAV3, NUDT19, PAPOLA, SLC6A11, GPR137B, PMAIP1, TMEM185A, FRYL, RCN3, GLUL, MAP3K20, CDC42EP5, HNRNPM, NHSL3, HEY2,
ALKAL1, HUS1, RNU11, GGPS1, LOC63930, RAB11A, C1QTNF9, CCDC15, RAPGEF4, KIAA1328, LONRF2, CHRD, ETV7, ABITRAM, UBR7, GIMAP7, RNF149, CDH22, ADAMTS17, UBE2H, GADD45A, MAK16, P2RX2, HECW1, SMCO4,
HEYL, LRRC58, STAMBPL1, FAM81B, TRIM45, HHIPL1, CHKB, SRGAP3, POFUT1, INHBB, NMNAT1, CBFA2T2, KNCN, DMRT1, OSGIN1, ARHGDIG, TCF24, P3H4, NUP214, RBM3, PSMD12, RNPC3, NAPA, PRPF18, CST11,
FGFR1OP2, DENND11, APOLD1, GPC5, GALR2, MDC1, L3MBTL4, LBR, DLX3, SPATA2, KCNN2, ATP11A, MGA, HS3ST3A1, MT1E, TMEM35B, CDC42BPB, LINC00523, HNRNPUL2-BSCL2, BLZF1, DGAT2, CDKN2B-AS1, ALDH18A1, HOXC10, HIGD1A,
ACAD10, TANGO2, CENPT, MEX3C, MSC, S1PR1, MNT, CLPS, ZIC2, PEX39, NFAM1, RPS3A, SFN, SLC10A1, ZBTB5, SAMM50, NKX6-1, PDE5A, GRIA1, ZNF7, HAND1, TMEM60, LAMA2, CYB561D2, PLAGL2,
SEPTIN9, CMPK1, CNTN2, ZNF250, CA8, RNF214, ST3GAL6, DUSP4, RNF183, MASP1, AGFG2, HIRA, PGM5, NGB, CDCP1, HARBI1, STAC, LEO1, MTSS2, AQP11, TBC1D5, DUT, FBLN7, DIP2C, KRTAP20-1,
PI4K2A, MEPCE, PJVK, FIZ1, HOXC13, FLNB, PTGER2, RABL6, DNAH2, SDK2, TMTC2, DPCD, TRA2B, SEMA6C, LIMCH1, TLX1, GPR39, MAGEE2, CHST14, LIMA1, STC2, LANCL2, CCK, FERD3L, SYT14,
GDF6, TRIM56, CLCN5, WDR93, NRG3, HSD17B14, TMCC2, B4GALNT2, VEGFA, IST1, MLNR, MMP16, PLEKHG2, ANG, TRAPPC8, KLF9, TAGLN2, NUMBL, ZNF346, PRMT2IP, SEC11C, FAM162A, TMCC3, RPRML, YIPF3,
FOXP4, FGF9, ZC3H18, CBLB, PNKD, MAFK, RNASEH1, TNC, TMEM190, SORCS3, RHOB, ZC3H4, SAFB2, BBS5, ZNF24, WWC2-AS2, UCP2, BFAR, CNIH3, FAM114A1, PPP1R9A, MIR4461, FAM110C, HOXC12, PLCL2,
ABHD15, TMEM61, PLAT, ABCB4, BCL7C, USP24, KCND1, MIR139, SSBP2, ADAP2, TRIL, NPDC1, FUT9, B4GALT7, EHBP1L1, ADAM12, ANKRD12, ENO3, CDC50A, ZNF425, UCK2, H2BC21, LINC03040, TMEM38A, KRT85,
ANXA5, PARVA, TMEM105, POLG, SERF2-C15ORF63, BICC1, GRK4, MEGF10, RALBP1, PRRT1, LYPD6, ENOX1, SV2C, B2M, POLD3, IL4I1, PPIL2, DCUN1D2, MIR4434, EGFLAM, CCDC134, GXYLT2, UBN2, SP4, SHPRH,
MAP3K7CL, TET1, TOMM20L, GID4, UROS, PDZD4, EIF1, PAX2, RABGAP1L, MAMLD1, SKIDA1, RINT1, ARK2N, TSSK2, MYO3A, CFAP68, RABIF, ARID2, CCNO, SIRT2, RHPN2, RASGEF1B, CMPK2, BPNT2, SELENOI,
FIMP1, TSPAN5, CEP170B, RSL1D1, GPATCH8, PACSIN3, OVOL1, TTC32, MIR663A, CHRAC1, GAS2, SPOCD1, KCNQ1DN, RBM46, WBP4, SYT9, ACOT4, ERLIN1, LINC00261, ZNF33B, TLCD2, TMEM248, PTBP3, PFAS, H3-3A,
MND1, MTMR9, MIR4488, CAMTA2, ASXL3, HOXB4, QRICH1, RASGRF2, HAR1A, TTC27, INSL4, ZRANB2-AS1, FZD2, RAP1B, ETV6, BEX1, SPIN3, PDE1C, KEAP1, AQP5, FAM120A2P, TMEM176A, CRYBA2, POPDC3, PGM2,
ADCY6, HOXD3, CA3, ACOT13, CNOT6L, CYP39A1, CCDC12, PRKAB2, HMGXB4, RASSF8, LOC100287042, N4BP3, SMAD1, DUSP9, ARHGEF2, KANK4, SMTNL2, CIMAP1B, KHDRBS2, COLGALT2, SERTM1, SEPTIN6, CROCC, COL14A1, ZDHHC23,
KIF26A, DTNB, ELOVL6, SEZ6L, DNAJC5, TUSC1, LZTS3, RET, KCNMA1, PITX1, MIR9-2, GFI1, ZNF880, LRRIQ4, UMODL1, LAYN, MAP3K8, PRLH, TGFBI, DLK2, GGH, TRPC4, ATR, SLC25A28, WTIP,
MPC2, DCAF1, UMODL1-AS1, UTP25, LEPR, CACUL1, PTPN6, TCHP, FBXW5, LOC440461, ASRGL1, SIRAL2, TEF, GBA1, ACADL, ZNF331, SNORD28, LURAP1, SERPINE2, NOTCH1, LOC401463, SRSF10, ZBTB25, ST6GALNAC6, BACC1,
ASGR1, PHC2, RAB3A, FHOD1, MTF2, PSME1, ARSJ, BORA, FAM149B1, ICAM1, TLX3, TBR1, ADRA2C, E2F7, VHL, JPT1, NBL1, PHF10, JCAD, GCNT2, CHPT1, TNFRSF11A, DOCK4, ARRDC2, S100B,
ARX, SERPINB6, IRF2BP1, REC114, UQCC3, ELOA3P, KCNF1, CEACAM8, MIR208B, MIDN, MACROH2A2, LOC283856, H2AC1, NQO1, METTL13, PCDH8, ATP5MC1, PEG10, CXADR, CLTC, NEU2, LOC652276, FAM171A1, NID2, BRMS1,
CNBP, SLC10A7, ACD, CCDC39, WDR33, SERTAD3, VWA3A, UBL3, MIR2682, RIMKLA, SOX14, PRKACB, HBEGF, WASHC4, LOC730668, RABEP1, NT5E, TRPV6, ALAD, ADGRA1, SCNN1A, GFOD3P, ITPRIPL2, MIR541, CIAO1,
KCNJ10, RNF19B, KCNH2, SYTL4, YPEL2, NDST3, MIR3180-4, GRID1, MIR183, SLC25A4, SLC46A3, TSG101, VSIG10, RPS26, LY6D, MAGI2-AS3, CCDC18, LINC00229, LOC375196, PTPN23, FAM241A, CHST4, L2HGDH, KIFC3, PTPN4,
KRTAP10-2, ADAMTS1, TMEM240, GART, PSMC4, ST8SIA1, NAXE, ENTPD3-AS1, NKX2-1, SEC31B, SSTR2, TPMT, TNIP2, EZH1, LDHA, TFPI2, TMEM176B, HSPBAP1, KCNA6, TMEM161A, TIMM22, IL13, C1QTNF4, RPL38, MYD88,
FANCI, GUCY1A2, ID3, WDR91, MEIS1, AKAIN1, DEGS2, TMEM151B, CLMB, HCN1, KCNH8, SEH1L, SLC25A24, GPR180, LOX, ELL3, CTCFL, PHF11, NCAPD3, PTPN2, PIGO, KLF4, NT5DC1, CBARP, HPCAL4,
PISD, UBE2R2, NEU1, FAM47E-STBD1, LOC100505622, TXNL4A, NTSR1, CDS2, RWDD1, MTRNR2L1, GTF2H5, CNTFR, ZNF607, RNASET2, SMG7, CSPG5, TRIM2, FAM234A, FASN, PGAP6, VPS9D1, ZC3HAV1L, IL1RAP, CREM, KCNK4,
MRPS25, URGCP, RORB, MRE11, PPP1R1A, SCN8A, MNAT1, IFNLR1, FKBP1A-SDCBP2, HEY1, LRRC30, DNAJC22, IGF2BP2, BCDIN3D, CTNNB1, KAT6B, NFKBIB, EME2, KLHL32, TMEM65, AKAP8, DLGAP3, TRAPPC6B, GPR68, RFX8,
BOK-AS1, HSCB, KRI1, LRWD1, B3GALNT2, RFX2, PRKY, GABRG3, WDHD1, EIF4A3, ADAMTS2, TMEM74B, NDUFAF7, PTPN14, SENP3, LDLRAD4, OR1J4, PLS3, FIBCD1, CDC7, GCSH, SLFN5, HMX2, CCDC180, PEAK3,
CCNH, KLHL36, PRTFDC1, ABRA, SPAG5-AS1, CCNF, CHERP, COG1, TRMT61B, IL12A, YDJC, ENTREP1, C19orf33, ZNF608, CASC3, MUC17, UTP14A, PHTF2, CBX3P2, UQCRC2, NCEH1, POU2F2, NRARP, ZNRF2P1, SPAG6

Link: http://www.ncbi.nlm.nih.gov/gene/23512
